Organism: Homo sapiens
Source: ChEA3 tissue library, urinary
Content: genes co-expressed with the factor in samples of this tissue

Co-expressed genes (300):
IGLVI-70, CLEC4G, TIMD4, RP11-26C10.1, PTCHD3, STAB2, IGHV3-41, IGHD3-10, MS4A1, IGLV4-60, CLEC4M, IGLV7-46, MARCO, CD209, C1DP5, DUX4L12, TMEM167AP1, TRAJ59, UBE2V1P12, RP11-428G5.4, JCHAIN, RP11-421H10.2, LRRC55, CH17-212P11.5, IGLVI-68,
IGHV3-73, IGHVII-46-1, TRAJ46, IGLV5-45, IGKV2-30, C12orf42, BANK1, IGKV2-29, RP3-433G13.1, TEDDM2P, IL26, FCER2, NTS, GPR174, AF238378.7, F8, CH17-224D4.1, ITGAD, IGKV1-8, AC009892.2, IGHV3-38, STK17B, ABCD2, TRAJ3, CETP,
TSBP1, IGHV3-66, IGLV2-23, OR2L8, CH17-212P11.4, CTB-133G6.1, IL2, CDY20P, FLT3, CR2, CD5L, RP4-655C5.7, TRAJ6, CTD-2007N20.1, GLYATL1B, IGKV1-27, IGLV5-37, FAM30C, TLR10, GLYATL1P4, TRDV1, RP11-1113L8.7, TRAJ40, IGKV1D-17, RARRES2P3,
IGHVIII-67-4, AC233755.1, TRBV7-5, MARCHF1, IGLV2-14, IGHV3-72, TRAJ56, IGKV4-1, IGHV1OR15-4, RP11-361C13.1, IGHV3-20, CLECL1, TRAJ22, IGLC2, IGHV3-48, IGKV1D-8, CD52, IGHV1-2, RP11-12A2.1, IRF8, IGHV3-49, IGLV3-32, TRAV14DV4, IGKV1-9, AC013264.1,
TNFSF8, TRAJ48, IGHV3-7, IGKV2D-38, CCL21, TRBV5-3, CYBB, TIFAB, IGLV5-48, NEFLP1, IGKV2-28, SIGLEC1, IGLV2-5, BTLA, MTCO2P33, CR1, MED28P6, CCR2, WDFY4, LL22NC03-23C6.12, IGKV2D-29, TRAV13-1, RP3-340H11.2, TRAJ21, IGHV3-57,
SELL, TNFSF11, TRAV8-1, LYZ, IGHV3-13, KB-288A10.19, OR5M9, IGHV1OR15-1, RP11-294C11.4, IGHV3-75, IGHV3-64, LIFR, IGHG2, OR2L9P, CD48, TRAJ41, OR56B2, TRAJ58, HLA-DOB, RPL21P108, HNRNPDP2, TRAJ33, TMEM97P2, TRAV17, IGHV3OR16-12,
IGHV3OR16-15, IL33, IGLV10-54, PEBP1P3, PIK3CG, FAM30B, IGKV2-24, RP3-492P14.2, IGKV1OR2-6, IGHV1-46, IGHJ5, IGKV1-16, CYTIP, RP11-294C11.2, IGKV1-17, FCRL1, IGKV1D-35, TLR8, CCL19, EMB, MPEG1, TRAJ24, IGKV1OR22-5, TRAJ7, IGKV1-6,
THEMIS, IGHG1, MRC1, IGKV7-3, TRAJ34, CFP, CD200R1, PTPRC, TPRX1P1, IGHV3-35, IGHVII-26-2, MTND3P4, IL7R, IGLV9-49, RP1-164L12.1, IGHV4-28, IGHV3-15, CLEC10A, TRAV9-2, IGHJ2, POLR2KP2, CCR6, IGLV1-51, RNASE6, CLIC2,
IGHV3-74, RESF1, RASSF2, TRAJ42, IGHV3-11, TRAT1, AC010086.1, IGLV6-57, IGLV3-16, AC141272.1, IGLV1-47, CCL14, TRAJ13, IGKV1D-39, LY86, EVI2A, RCBTB2P1, TRAV5, CSF2RB, RAB30, CLEC6A, PROX1, TLR4, RP11-239C9.1, IGKV1-5,
IGHV3-21, IL10RA, CD80, MTND5P5, SETP9, IGKV6D-21, UQCRHP1, ATP5MC2P3, TLR1, RP11-569H17.1, IGLV3-10, RP11-715G15.2, LIPA, OR10B1P, ITGA4, CLEC4C, IGHV3-33, RPS19P6, RP3-423B22.5, IGHJ3, IGHV7-56, RP11-97N10.1, IGHV3-53, IGLV4-69, TRAJ25,
IGHV5-51, CD28, TRAJ1, CD69, TRAV40, MTND6P2, BLK, AOAH, RP11-40H19.1, OR4C6, IGHVII-43-1D, SP140, PLEK, IGHVII-30-1, TRAJ10, IGHVII-22-1, CD79A, DOCK11, IGKV3-11, NPAP1P4, CMKLR1, IGHV4-34, DOCK2, BTK, RPS29P22,
IL16, PLXNC1, IGHV1-12, GVINP1, CLEC17A, P2RY10, PZP, RIPOR2, ARHGAP15, BNIP3P29, RP11-335M9.1, RP3-453I5.2, NMTRQ-TTG12-1, VN1R32P, RP11-346E8.1, IGLV2-8, IGKC, IGKV1-37, TRBV4-1, IPCEF1, TRAV21, HLA-DPA2, IGKV3D-11, TRAJ57, IGHV3-63

Transcription factor: SPIC (Spi-C transcription factor)
